# regulation of phosphatidylcholine metabolic process

Organism: Rattus norvegicus
Source: Gene Ontology annotations
Aspect: biological process
Evidence codes: IEA electronic annotation; ISO sequence orthology; ISS sequence or structural similarity

Any process that modulates the frequency, rate or extent of phosphatidylcholine metabolic process.

Genes annotated directly (2):
- Abca3 (ATP binding cassette subfamily A member 3): involved in, ISS; IEA; ISO
- Mfsd2a (MFSD2 lysolipid transporter A, lysophospholipid): acts upstream of, ISO | involved in, IEA

Further genes annotated to more specific terms (8):
- Acsl3 (acyl-CoA synthetase long-chain family member 3)
- Apoc1 (apolipoprotein C1)
- Capn2 (calpain 2)
- Fabp3 (fatty acid binding protein 3)
- Ldlr (low density lipoprotein receptor)
- Lpcat1 (lysophosphatidylcholine acyltransferase 1)
- Rab38 (RAB38, member RAS oncogene family)
- Scarb1 (scavenger receptor class B, member 1)

Identifier: GO:0150172
Parent terms: is a regulation of phospholipid metabolic process
Regulates: regulates phosphatidylcholine metabolic process
Child terms with annotated genes: regulation of phosphatidylcholine catabolic process (3); regulation of phosphatidylcholine biosynthetic process (5)
